ditrans,polycis-polyprenyl diphosphate synthase [(2E,6E)-farnesyl diphosphate specific] activity
Caenorhabditis elegans, Gene Ontology annotations

Catalysis of the reaction: (2E,6E)-farnesyl diphosphate + n isopentenyl diphosphate = a di-trans,poly-cis-polyprenyl diphosphate + n diphosphate.

Identifier: GO:0045547
Synonyms: dehydrodolichyl diphosphate synthase activity
Parent terms: is a prenyl diphosphate synthase activity
Aspect: molecular function
Evidence codes: IBA biological aspect of ancestor; IEA electronic annotation

Genes annotated directly (2):
- F37B12.3 (ditrans,polycis-polyprenyl diphosphate synthase): contributes to, IBA | enables, IEA
- T01G1.4 (Alkyl transferase): contributes to, IBA | enables, IEA
